Organism: Homo sapiens
Source: miEAA, GO Annotations indirect mature

microRNAs (3):
- hsa-miR-1-3p
- hsa-miR-615-3p
- hsa-miR-148b-3p

microRNA set: ventral spinal cord interneuron differentiation (GO:0021514)
